ventral sulcus
Danio rerio, Alliance of Genome Resources curated wild-type expression

Groove that separates the paired inferior (or lateral) lobes of the hypothalamus from the tuberal hypothalamus.

Identifier: ZFA:0000305
Parent terms: is a anatomical entity; is a groove; part of hypothalamus
Aspect: zebrafish anatomy

Genes expressed here (1):
- dbx1a (developing brain homeobox 1a): (Pharyngula:Prim-15, RNA in situ) PMID:7907015
